tRNA threonylcarbamoyladenosine dehydratase activity
Aspergillus nidulans FGSC A4, Gene Ontology annotations

Catalysis of the ATP-dependent dehydration of t6A to form cyclic t6A.

Identifier: GO:0061503
Parent terms: is a hydro-lyase activity; is a catalytic activity, acting on a tRNA
Aspect: molecular function
Evidence codes: IBA biological aspect of ancestor

Genes annotated directly (1):
- ANIA_04714 (tRNA threonylcarbamoyladenosine dehydratase): enables, IBA
